Organism: Mus musculus
Source: Mouse Genome Informatics, Mammalian Phenotype annotations of single-gene genotypes

Genes whose perturbation gives this phenotype (5):
- Sox9 (SRY (sex determining region Y)-box 9): Sox9<tm1Crm>/Sox9<+> PMID:11371614
- Cant1 (calcium activated nucleotidase 1): Cant1<tm1.2Aros>/Cant1<tm1.2Aros> PMID:30439444
- Fgfr2 (fibroblast growth factor receptor 2): Fgfr2<tm1.1Dsn>/Fgfr2<tm1.1Dsn> PMID:10631169
- Dact1 (dishevelled-binding antagonist of beta-catenin 1): Dact1<tm1Yegc>/Dact1<tm1Yegc> PMID:20145239
- Hoxd11 (homeobox D11): Hoxd11<tm1Ipc>/Hoxd11<tm1Ipc> PMID:7816839

Further genes annotated to more specific terms (6):
Lmx1b, Sh3pxd2b, Slc35d1, Ifitm5, Pitx1, Chst11

Phenotype: abnormal ilium morphology
any structural anomaly of the broad, flaring portion of the hip bone, which is distinct at birth, but later fuses with the ischium and the pubis
Identifier: MP:0005354
Synonyms: abnormal iliac bone morphology
Parent terms: is a abnormal pelvic girdle bone morphology
Child terms with annotated genes: absent ilium (2); short ilium (3); wide ilium (1); abnormal ilium body morphology (1); abnormal ilium wing morphology (1); abnormal iliac crest morphology (1)
